# SKRC20

Organism: Homo sapiens
Source: Harmonizome dataset Achilles Cell Line Gene Essentiality Profiles
Set type: cell line
Association: gene-cell line associations by sensitivity of cell line to gene knockdown
Measurement: relative cell proliferation

cell line derived from kidney (Cancer Cell Line Encyclopedia)

Increased fitness (168):
ZBTB40, SMARCA5, DRG2, CLDN14, RAB11FIP5, LOC390877, ARPC1B, CWC15, IL17RE, IL18, TRIP12, SQOR, ASPH, CHGA, KDM3B, EFHC1, SLC10A5, IMPACT, UBR2, SASH3, CARD9, SULT4A1, APOBEC3H, PPP3CA, IMMP1L,
DHX9, OR10R2, TNIP1, ISX, WNT5A, GBA1, ZNF48, FZD3, ZNF766, LDLRAP1, DNTT, DNAJC16, EIF3H, TAF4, ACSS1, CD58, AGTRAP, EML2, NEK2, EP300, LUC7L, PEX12, CHRNG, SATL1, RHAG,
HIF1A, ZSCAN10, GLYCTK, DUS3L, BMP5, PHACTR1, PREPL, VPREB1, LYZL1, SP8, KRT28, H2BC13, GAD2, SORCS3, PMF1, STX12, LSM6, ANOS1, PMF1-BGLAP, TADA3, GUSBP1, GUSBP4, LSM4, HDAC1, ZNF775,
EFHD1, SLC35B4, TGIF2, RB1, NSD3, KRT6C, SLC18B1, POLR1F, HOXA9, DNAJC8, MPPE1, MT1F, PHPT1, CASP5, SLC30A7, DNAJC6, SLC2A5, RHEB, NECTIN2, SUCLG2, CCND2, INHBC, LYN, POLD4, RHOA,
HESX1, RFC2, SLC39A1, HIBADH, NT5M, DNAI1, MAFK, PTGFR, RFC1, OR5M1, MOCS2, BACH1, TFPI, ZMYND11, BHLHE22, GOPC, CD207, NOTCH3, DLG5, PARP10, SIRT7, PPA1, THBS1, ADRB3, GPX6,
ESX1, DHX38, SMPDL3B, TREML2, PKN3, RPS17, STX5, NDN, CABP5, RUFY1, UBL4B, L3MBTL4, HAAO, PFDN1, SNX29, GLUD2, RPH3A, DNASE1L2, CACNG2, CLNK, PIP4K2C, ZNF707, SLC28A1, RRM1, ACO2,
ERBB3, PRP4K, PLK3, PGLS, TNFRSF14, CAMKV, GTF2A2, MDK, SDK1, ADRB2, LBX1, MAPKAP1, MYBL1, STON1-GTF2A1L, SLC26A3, URM1, DIDO1, DHH

Decreased fitness (184):
TUBGCP3 UBE3B FAF1 GFOD2 KRT5 PIK3R6 GNPTAB KIF16B ECE1 GNA13 POLM RBP2 EPHA5 POU3F4 ATF7IP2 DMBX1 TNFSF12-TNFSF13 PRKG1 BUB1B EGR1 NPRL2 STIL ADCYAP1R1 OR10A5 TCEAL1
ZNF35 OR52L1 RPS6KA4 GDPD5 EPHA8 B4GALT7 CEACAM3 ENTPD5 APAF1 DCTN1 AK3 SLC27A5 SCARA3 UFC1 TAOK1 BCL2L2-PABPN1 SRY UGT2B28 USF2 OSTM1 RASSF2 SYT1 TFAP2A FOXD2 RAB11FIP4
PABPN1 MAPK14 DNMT1 ADAMTS9 MAN2B2 DCLRE1C SV2B SIN3B ATN1 NEK1 DGCR2 PCDH17 OR4D1 COPB2 PTPRU HNMT GPR141 P2RX7 TNFSF12 H4C5 GMPR TGFBR2 OCM DCN TNFSF14
BCL7A CLIC2 UNC5C AGAP3 OR10J1 KLK12 CCL24 ADGRF1 ALDOC CAB39 NR1H4 ALDH2 FLG2 CPE PPP1CA SOD1 TSC22D2 TRIM17 USP13 TBX4 NUDT9 SKA2 PIR-FIGF SUPT16H ENAM
NCAN ZNF714 PAQR8 RBMXL1 SGO1 ELOC RBMX LYRM2 GCM1 AHCYL2 ZNF426 OR10A2 HPCAL1 WFDC11 KCNA1 UGGT1 H2BC18 PI4KB PAICS FBXO3 ZEB2 DDX3X USP37 ATP12A CHRM4
PSMC1 DDX21 UBE2H CDH7 ACOX1 IL12A CHST10 THAP12 MAP2 AXL MAP4K3 PPT2-EGFL8 GPR174 KPNA3 ZNF728 PCDH11Y CD36 NOXA1 IRF6 CXCL10 GADD45G ARF4 LILRB1 ZNF554 GGT1
ERI1 CHDH U2SURP F2 ZNF676 ZNF684 PTGR2 ACKR5 CDC42 RGS11 ADAM23 CACNB4 GRK5 CYP51A1 IL18R1 SLC25A23 IPMK ECI2 FBXO17 FOXC1 LPAR3 SBK1 NRAS ATXN3 SMS
BRWD1 SLC2A11 YBX1 BRIP1 MATR3 ISCU SNRPB2 SCARF1 RBP4
